Organism: Homo sapiens
Source: Enrichr library PFOCR Pathways 2023
Set type: genes read from a pathway figure of a published paper
Resource: https://pfocr.wikipathways.org/

Genes (10):
ACAT2, ACAT3, ADRB2, DCBLD2, EPS8, GADD45B, ID3, NFIL3, NUPR1, SMAD7

Set: PMC4046911 F2
Study: PMC4046911
